Organism: Danio rerio
Source: TFLink, small- and large-scale evidence

Targets (111):
- akap12b akt1s1 atp5mc3a b3gnt2b bambia bcor bif1.1 bmper btbd6b castor2 celsr1a cntn2 copa ctbp1 ctnna1 ctnnb1 ctps1b cxcr4a cyp2y3 dcaf13 dchs1a dlg2 dlgap4a dnaja1
elavl1a epha2b eve1 foxd3 gata2a glg1a gramd1c grhl3 gsnb her5 her7 her8a hes6 ift56 inka2 inpp5b jade1 kazald2 kif26ab klf17 lamb1b larp6b lcp2b lhx5 lin28ab
LOC100535338 LOC103911751 lrwd1 man2a2 mt-cyb mt-nd2 mt-nd6 mtcl3b nfasca nova1 ovol1b pex19 phox2a polr2i ppp1r3ca ppp1r3g prickle1b ptp4a3b rad54b raph1b rbx1 sfrp1a sh3gl3a shda shisa2a
si:ch211-152c2.3 si:ch211-170d8.2 si:ch211-212k18.5 si:ch211-225h24.2 si:ch73-138e16.5 si:dkey-21c1.8 si:dkey-33c12.4 si:zfos-223e1.2 si:zfos-943e10.1 siah1 slc60a1b snai1a spdl1 tbxta tdgf1 tfap2a tiam1a tmcc3 tmem132e tmem39b tp53inp2a tp63 tpbg1b tubb2b txndc11
ubap2a ube2v1 unc45a vox wnt11 xpo1b ywhaqb zfhx3a zhx2a znf1004 znf1043

Transcription factor: pou5f1 (POU domain, class 5, transcription factor 3)
